Leukemia_Kang09_23genes
Homo sapiens, GeneSigDB

Table S5. Probe sets (and associated genes) that are included in the MRD (minimal residual disease) predictor

Tissue: Leukemia
Study organism: Human
Platform: affy_U133Plus2
Source paper: PMID 19880498, TableS51

Genes (18):
- BAALC (BAALC binder of MAP3K1 and KLF4)
- CD99 (CD99 molecule (Xg blood group))
- CDC42EP3 (CDC42 effector protein 3)
- DTX1 (deltex E3 ubiquitin ligase 1)
- E2F8 (E2F transcription factor 8)
- EPB41L2 (erythrocyte membrane protein band 4.1 like 2)
- IRAK3 (interleukin 1 receptor associated kinase 3)
- IRF4 (interferon regulatory factor 4)
- KCNK12 (potassium two pore domain channel subfamily K member 12)
- KLF4 (KLF transcription factor 4)
- LPAR6 (lysophosphatidic acid receptor 6)
- MTCL1 (microtubule crosslinking factor 1)
- MYBL2 (MYB proto-oncogene like 2)
- OPN3 (opsin 3)
- PALS2 (protein associated with LIN7 2, MAGUK p55 family member)
- PARP15 (poly(ADP-ribose) polymerase family member 15)
- PHLDB2 (pleckstrin homology like domain family B member 2)
- TNFSF4 (TNF superfamily member 4)
